# ORC1

Organism: Homo sapiens
Source: Harmonizome dataset MSigDB Cancer Gene Co-expression Modules
Set type: co-expressed gene
Association: gene-gene associations by co-expression of genes across collections of microarray samples
Measurement: gene expression by microarray or RNA-seq

origin recognition complex, subunit 1. The origin recognition complex (ORC) is a highly conserved six subunits protein complex essential for the initiation of the DNA replication in eukaryotic cells. Studies in yeast demonstrated that ORC binds specifically to origins of replication and serves as a platform for the assembly of additional initiation factors such as Cdc6 and Mcm proteins. The protein encoded by this gene is the largest subunit of the ORC complex. While other ORC subunits are stable throughout the cell cycle, the levels of this protein vary during the cell cycle, which has been shown to be controlled by ubiquitin-mediated proteolysis after initiation of DNA replication. This protein is found to be selectively phosphorylated during mitosis. It is also reported to interact with MYST histone acetyltransferase 2 (MyST2/HBO1), a protein involved in control of transcription silencing. Alternatively spliced transcript variants encoding different isoforms have been found for this gene. [provided by RefSeq, Jun 2010] (NCBI Entrez Gene Database, 4998)

Genes (69):
PAIP2B MVK NUDT3 TXLNA SLC12A4 FCHO1 ARIH2 SIK3 XRCC2 ANKRD12 PRKCSH ZFPL1 IGSF9B KAT7 GHITM IRF2BP1 TCOF1 CNP POLR2A COPS2 HMGB1 PCBP3 M6PR ENTREP3 TNK2
ORC1 PTPN9 ADAM15 CASP2 RAP1GAP2 GPR161 PSMA1 PITPNM1 LSM12 CNTN1 CELA2A TOMM34 PRPF8 TAF1 PSD4 TAFAZZIN ZBED1 GTF2F1 TUB IGHMBP2 ARPC3 IKBKG PNMT RFC1 SUMO4
CAMK2B TSPO2 HNRNPL PKMYT1 PTGER3 DNAJC8 DRG2 CRYBA4 GSK3A GRK6 B4GALT3 GPR35 PAX8 PLIN3 ARSL NDST1 ZNF337 MGAT1 RPA2

Link: http://www.broadinstitute.org/gsea/msigdb/cards/MORF_ORC1L
